Gene list: stat1
Species: Homo sapiens
Database: Harmonizome dataset GeneRIF Biological Term Annotations
Description: signal transducer and activator of transcription 1, 91kDa. The protein encoded by this gene is a member of the STAT protein family. In response to cytokines and growth factors, STAT family members are phosphorylated by the receptor associated kinases, and then form homo- or heterodimers that translocate to the cell nucleus where they act as transcription activators. This protein can be activated by various ligands including interferon-alpha, interferon-gamma, EGF, PDGF and IL6. This protein mediates the expression of a variety of genes, which is thought to be important for cell viability in response to different cell stimuli and pathogens. Two alternatively spliced transcript variants encoding distinct isoforms have been described. [provided by RefSeq, Jul 2008] (NCBI Entrez Gene Database, 6772)
Set type: biological term
Association: gene-biological term associations from literature-supported statements describing functions of genes
Measurement: association by literature curation

Genes (203):
MIR145, MUC4, SOCS1, MAPK3, ERBB2, APOC2, LCN2, SIRT2, MAPK8, PRKCD, SMARCA4, TEK, NOS2, TP53, IL17A, STAT4, RET, STAT1, IRF5, YES1, CD74, IL4, IFNA2, SNAI2, MTOR,
SOD1, CXCL10, STAT3, MIR146A, PLSCR1, CASP2, C3, CXCL8, CDKN1A, MYC, BCL2L11, ETS1, TJP2, IFNE, IL12B, STAT5B, IFNA1, IL27RA, ESR1, HSP90AA1, NMI, MUC1, HAMP, IFNG, IL31,
PTGIR, SUMO1, FGF2, NFKB1, TIMP1, TMEFF2, PTK2, PARP14, GSK3B, FOS, SELP, SPI1, CCL5, GLS, MAPK14, IRAK3, IKBKE, KLRK1, DDB1, ERBB4, ARRB1, RACK1, PDCD1, TYK2, TLR8,
CEBPE, IFIT2, ALOX15, IRAK1, TNK1, CYSLTR1, STAT6, APOE, SHH, C4B, VEGFA, IL6, GBP1, VDR, TAP1, OSM, TLR3, PTPN11, NFATC2, IL21, TRIM6, PIAS1, REST, PPARG, SLC26A3,
IFIT3, IRF4, JAK1, ALOX5, CD274, FAS, CIITA, LY96, SMURF1, KHDRBS1, IRF9, CCN2, JUN, NCF2, JAK2, IL22, DEFB4A, ANP32A, DTX3L, CD200, CREBBP, IL7, CASP6, EIF2AK2, ICAM1,
HTATSF1, FGFR3, KPNA5, XAF1, IL18BP, BCL2, IL26, IFNAR1, IL15, PTPN6, SOCS3, USP13, BAD, RELA, CDK8, CEBPD, MIR224, OASL, MMP1, DUOX2, BAX, SLC25A6, IL13, CASP7, GC,
IRF8, IFN1@, PTPN2, IFNGR1, DUOXA2, STAT5A, STAT2, CASP3, CENPW, TLR4, BHLHE40, S100A7, PCBP2, ABL1, ITGB2, TBX21, HSPB1, KRT17, IFNB1, NUCLEOLIN, BCR, PARP9, MAPK1, FCGR1A, TNF,
CSTB, TNFSF10, KPNA1, IRF1, IL23R, SP1, RIGI, FOXP3, COPS5, TRIM28, CDKN1B, IL10, SMAD1, CSF1, IRF7, IGBP1, PPP2CA, IL27, NR1H4, RARB, PRKCE, TP73, BRCA1, EGFR, HLA-B,
IGFBP3, IL2RA, BRAF
